decreased primordial germ cell proliferation
Mus musculus, Mouse Genome Informatics, Mammalian Phenotype annotations of single-gene genotypes

reduced ability of a primordial germ cell population to undergo expansion by cell division

Identifier: MP:0030934
Synonyms: decreased PGC proliferation; reduced PGC proliferation; reduced primordial germ cell proliferation
Parent terms: is a abnormal primordial germ cell proliferation

Genes whose perturbation gives this phenotype (12):
- Brip1 (BRCA1 interacting protein C-terminal helicase 1): Brip1<Gt(RRI409)Byg>/Brip1<Gt(RRI409)Byg> PMID:26490168
- Ddx4 (DEAD box helicase 4): Ddx4<tm1Tnc>/Ddx4<tm1Tnc> PMID:10766740
- Kitl (kit ligand): Kitl<Sl-36R>/Kitl<Sl-36R> PMID:15917341; Kitl<Sl-39R>/Kitl<Sl-39R> PMID:15917341; Kitl<Sl-d>/Kitl<Sl-d> PMID:15917341
- Zfp296 (zinc finger protein 296): Zfp296<tm1Miya>/Zfp296<tm1Miya> PMID:28963472
- Aktip (AKT interacting protein): Fts/Fts PMID:20969841
- Fancl (Fanconi anemia, complementation group L): Fancl<gcd>/Fancl<gcd> PMID:12417526
- Faap100 (Fanconi anemia core complex associated protein 100): Faap100<em1Jzc>/Faap100<em1Jzc> PMID:37580696
- Lhx9 (LIM homeobox protein 9): Lhx9<tm1Lmgd>/Lhx9<tm1Lmgd> PMID:10706291
- Pin1 (peptidyl-prolyl cis/trans isomerase, NIMA-interacting 1): Pin1<tm1Tuc>/Pin1<tm1Tuc> PMID:12810604
- Eif2s2 (eukaryotic translation initiation factor 2 subunit 2 beta): Eif2s2<Gt(XH413)Byg>/Eif2s2<+> PMID:19168544
- Kit (Kit proto-oncogene receptor tyrosine kinase): Kit<W-e>/Kit<W-e> PMID:8136523
- Larp7 (La ribonucleoprotein 7, transcriptional regulator): Larp7<tm1Ymat>/Larp7<tm1Ymat> PMID:23154982
